Organism: Bos taurus
Source: Gene Ontology annotations
Aspect: molecular function
Evidence codes: IEA electronic annotation

Genes annotated directly (1):
- SLC13A2 (solute carrier family 13 member 2): enables, IEA

Further genes annotated to more specific terms (12):
- SLC25A13 (solute carrier family 25 member 13)
- SLC13A5 (solute carrier family 13 member 5)
- UCP2 (uncoupling protein 2)
- SLC25A1 (solute carrier family 25 member 1)
- SLC1A4 (solute carrier family 1 member 4)
- SLC1A5 (solute carrier family 1 member 5)
- SLC1A1 (solute carrier family 1 member 1)
- SLC25A22 (solute carrier family 25 member 22)
- SLC25A11 (solute carrier family 25 member 11)
- SLC25A10 (solute carrier family 25 member 10)
- SLC16A1 (solute carrier family 16 member 1)
- SLC25A12 (solute carrier family 25 member 12)

GO term: C4-dicarboxylate transmembrane transporter activity
Enables the transfer of C4-dicarboxylate from one side of a membrane to the other.
Identifier: GO:0015556
Parent terms: is a dicarboxylic acid transmembrane transporter activity
Child terms with annotated genes: oxaloacetate transmembrane transporter activity (1); fumarate transmembrane transporter activity (1); malate transmembrane transporter activity (3); succinate transmembrane transporter activity (4); L-aspartate transmembrane transporter activity (7); D-aspartate transmembrane transporter activity (1)
